Organism: Homo sapiens
Source: Comparative Toxicogenomics Database

Marker or mechanism genes (6):
- RNASEH2B (ribonuclease H2 subunit B): OMIM 610181
- TREX1 (three prime repair exonuclease 1): PMID 16845398
- USP18 (ubiquitin specific peptidase 18): OMIM 617397
- IFIH1 (interferon induced with helicase C domain 1): PMID 24686847
- ADAR (adenosine deaminase RNA specific): PMID 23001123
- SAMHD1 (SAM and HD domain containing deoxynucleoside triphosphate triphosphohydrolase 1): PMID 23364794

Disease: Aicardi-Goutieres syndrome
Identifier: MESH:C535607
